# PMC8649620-mmc3.xlsx-Terms With Genes Down p01-Symbol

Organism: Homo sapiens
Source: Enrichr library Rummagene signatures
Set type: gene sets mined from supplementary tables of open-access papers
Resource: https://rummagene.com/

Labelled down (222):
DIO2, ABCD1, KLHDC8B, PEX11G, NOX4, BARD1, DHRS1, OS9, DOCK8, TMEM204, TMEM37, FCGRT, HEYL, TECTA, TMEM41B, DPY19L4, ACOX1, C7, SCARB2, CYYR1, SIGLEC16, MYO3A, NIPA2, DHX57, TRIB2,
WDR72, PDE7B, DHX32, LTBP2, FHL3, HPS6, LHFPL2, ZNF18, SLC30A5, CSF1R, LAMC3, ITIH2, AKR1A1, APLP2, PHETA2, SHLD2, ZEB1, APEH, PHACTR2, THYN1, OR2A1, BICC1, RNF135, COL1A2, ADAMTSL3,
PCGF6, UBR7, SPAG7, AXL, SMAP1, VSIG10, COL3A1, COQ10A, SH2B3, ZNF641, LMO2, CORO7, GRAP, H1-1, CHST15, TXNDC16, GIMAP8, ANXA5, EDNRA, SLC25A24, FBXL3, AMACR, REEP3, TCN2, GIMAP6,
SLC4A8, CMKLR1, PDIA3, VPS4B, PIK3R6, PTGER2, CMTR2, FETUB, ENPP1, SPARC, CDH3, PXYLP1, FLVCR2, HRC, TMPRSS13, NPNT, UACA, ZSWIM2, SLC2A12, DSE, FAM162B, ENPEP, SLC16A9, LEPR, PDGFRB,
FGD5, VSIG4, SPAG16, OR2A42, VSIG2, FRK, EML3, CD163, ANO6, CPT1A, LOXL3, FSTL1, SIK2, FEZF1, CDO1, MXRA8, EVA1B, LANCL3, SEPTIN2, AHSG, MCMBP, HESX1, CIAPIN1, SKIL, C3AR1,
LAMA2, SLC35G1, ABHD17C, SLC12A6, MECOM, MAST4, FBN1, VWA5A, MFRP, PLA2G15, CTSB, DOK1, BLTP3B, TRAM1, SPG11, C1QTNF2, RIN2, HHEX, TRIP6, ACKR3, CDCP1, BCL6B, RIPK1, IL10RA, MATN3,
GPC6, CFHR2, SNX2, WBP1L, LOXL1, FAM124B, MRC2, PEAR1, FOXQ1, CLEC1A, TMEM169, ID1, SLCO2B1, PID1, CTSO, SIGLEC11, CD14, SLC49A4, PHF23, RCSD1, ACP2, PARVA, GALM, PRMT6, SMPDL3A,
SLC18B1, RBMS3, RSPRY1, C1QC, LPAR6, AGGF1, ACTG1, LMO4, LRRC17, PPP1CB, E2F6, TMEM86A, SIGLEC10, CFHR1, HTRA1, FMO5, FLYWCH2, GRAPL, GPR85, PJVK, TRUB1, TAX1BP3, FOXS1, C1QTNF1, FJX1,
CYFIP1, PLAU, TSEN34, JAK1, PAFAH2, FZD6, MYOZ1, EPS8, EXOC3L1, GGT5, PABPC5, SPRED1, DCAF11, RHOA, FOXC1, ASPN, NR1H3, KLF3, RCBTB2, STAB1, C1QTNF5, KCNIP1

Study: PMC8649620
